# cytoplasmic dynein complex

Organism: Homo sapiens
Source: Harmonizome dataset GO Cellular Component Annotations 2025
Set type: cellular component
Association: gene-cellular component associations from curated gene annotations
Measurement: association by literature curation

Any dynein complex that catalyzes movement along a cytoplasmic microtubule; cytoplasmic dynein complexes participates in many transport activities in eukaryotes, such as mRNA localization, intermediate filament transport, nuclear envelope breakdown, apoptosis, transport of centrosomal proteins, mitotic spindle assembly, virus transport, kinetochore functions, and movement of signaling and spindle checkpoint proteins. Subunits associated with the dynein heavy chain mediate association between dynein heavy chain and cargoes,and may include light chains and light intermediate chains. (Gene Ontology, GO_0005868)

Genes (22):
DYNC1H1, DYNC1I1, DYNC1I2, DYNC1LI1, DYNC1LI2, DYNC2H1, DYNC2I1, DYNC2I2, DYNC2LI1, DYNLL1, DYNLL2, DYNLRB1, DYNLRB2, DYNLT1, DYNLT2, DYNLT2B, DYNLT3, DYNLT4, DYNLT5, NUDCD3, SNX4, TPR

Link: http://amigo.geneontology.org/amigo/term/GO:0005868
